Organism: Caenorhabditis elegans
Source: Alliance of Genome Resources disease annotations
Evidence codes: IEA electronic annotation

Associated genes (15):
- tre-1 (Trehalase): implicated via orthology, IEA based on TREH (Hsa)
- txdc-12.1 (Thioredoxin domain-containing protein): implicated via orthology, IEA based on AGR2 (Hsa)
- nep-6 (NEPrilysin metallopeptidase family): implicated via orthology, IEA based on Mme (Rno)
- B0205.4 (L-Fucosyltransferase): implicated via orthology, IEA based on FUT2 (Hsa)
- tre-2 (Trehalase): implicated via orthology, IEA based on TREH (Hsa)
- klo-2 (Glycoside hydrolase family 1 protein): implicated via orthology, IEA based on Lct (Rno)
- tre-4 (Trehalase): implicated via orthology, IEA based on TREH (Hsa)
- tre-5 (Trehalase): implicated via orthology, IEA based on TREH (Hsa)
- sulp-8 (STAS domain-containing protein): implicated via orthology, IEA based on SLC26A3 (Hsa)
- sulp-7 (SLC26A/SulP transporter domain-containing protein;STAS domain-containing protein): implicated via orthology, IEA based on SLC26A3 (Hsa)
- txdc-12.2 (Thioredoxin domain-containing protein): implicated via orthology, IEA based on AGR2 (Hsa)
- nep-2 (Neprilysin-2): implicated via orthology, IEA based on Mme (Rno)
- tre-3 (Trehalase): implicated via orthology, IEA based on TREH (Hsa)
- klo-1 (Glycoside hydrolase family 1 protein): implicated via orthology, IEA based on Lct (Rno)
- nep-3 (NEPrilysin metallopeptidase family): implicated via orthology, IEA based on Mme (Rno)

Further genes annotated to more specific terms (22):
acs-13, acs-5, cdc-42, cwn-2, F46H5.4, gcy-1, gcy-14, gcy-2, gcy-20, gcy-22, gcy-3, grwd-1, hum-2, mboa-2, ngn-1, nhx-2, nhx-3, nhx-6, nhx-9, skih-2, ttc-37, unc-64

Disease: diarrhea
A gastrointestinal system disease described as the condition of having frequent loose or liquid bowel movements. Acute diarrhea is a common cause of death in developing countries and the second most common cause of infant deaths worldwide. The loss of fluids through diarrhea can cause severe dehydration which is one cause of death in diarrhea sufferers. Along with water, sufferers also lose dangerous amounts of important salts, electrolytes, and other nutrients. There are at least four types of diarrhea: secretory diarrhea, osmotic diarrhea, motility-related diarrhea, and inflammatory diarrhea.
Identifier: DOID:13250
Synonyms: diarrheas; diarrhoea
Parent terms: is a gastrointestinal system disease; is a Digestive Signs and Symptoms
Child terms with annotated genes: secretory diarrhea (8); congenital diarrhea (21); Infantile Diarrhea (3)
